Organism: Homo sapiens
Source: Harmonizome dataset GO Biological Process Annotations 2015
Set type: biological process

Genes (73):
ACTB, ACTG1, ACTN1, ACTN2, ACTN3, AFDN, AJUBA, ARHGAP6, ARHGEF7, BCL2, CADM1, CADM2, CADM3, CDC42, CDH1, CDH10, CDH11, CDH12, CDH13, CDH15, CDH17, CDH18, CDH2, CDH24, CDH3,
CDH4, CDH5, CDH6, CDH7, CDH8, CDH9, CSK, CTNNA1, CTNNB1, CTNND1, CTTN, DLC1, DLG5, DSP, FERMT2, JUP, LAMA5, MICALL2, MTSS1, NECTIN1, NECTIN2, NECTIN3, NECTIN4, NUMB, NUMBL,
PDPK1, PIP5K1A, PIP5K1C, PKP2, PTK2B, PTPRK, PVR, PXN, RAB8B, RAMP2, RCC2, RHOD, SMAD7, SORBS1, SRC, TAOK2, TBCD, TESK2, THY1, TRIP6, VCL, WHAMM, ZNF703

Gene set: adherens junction organization
A process that is carried out at the cellular level which results in the assembly, arrangement of constituent parts, or disassembly of an adherens junction. An adherens junction is a cell junction at which the cytoplasmic face of the plasma membrane is attached to actin filaments. (Gene Ontology, GO_0034332)
Link: http://amigo.geneontology.org/amigo/term/GO:0034332
